Disease: orofacial cleft 10
Species: Caenorhabditis elegans
Database: Alliance of Genome Resources disease annotations
Description: An orofacial cleft that has material basis in mutation in the SUMO1 gene on chromosome 2q33.
Identifier: DOID:0080403
Synonyms: nonsyndromic cleft lip with or without cleft palate 10; OFC10
Parent terms: is a orofacial cleft
Evidence codes: IEA electronic annotation

Associated genes (1):
- smo-1 (Small ubiquitin-related modifier): implicated via orthology, IEA based on SUMO1 (Hsa)
